Transcription factor: YY1 (YY1 transcription factor) (part 5 of 9)
Species: Homo sapiens
Database: UniBind robust binding sites
Method: ChIP-seq peaks with a well-placed motif match, within 1000 bases of a transcription start site; from most of the collection's experiments

Genes with a site, most supported first, continued:
SELENOH, ENSG00000254732, ENSG00000288788, FAM111A, FAM111A-DT, LOC100422399, LOC102723575, AP000640.1, MS4A7, MS4A14, TKFC, DDB1, FADS3, RAB3IL1, ASRGL1, AP003306.2, TAF6L, AP001160.2, RCOR2, TRPT1, NUDT22, VEGFB, AP001453.1, PLCB3, ESRRA,
AP003774.1, PPP2R5B, SNX15, ENSG00000270775, ENSG00000278952, LOC105369344, TIGD3, ENSG00000289231, ENSG00000278144, SCYL1, RELA, RELA-DT, CST6, CNIH2, ENSG00000245156, SLC29A2, PELI3, CCS, CCDC87, PC, RHOD, ANKRD13D, CLCF1, ENSG00000256514, AP003419.3,
ENSG00000231793, MYEOV, SHANK2, ANAPC15, PDE2A, PDE2A-AS1, FAM168A, ARRB1, SERPINH1, AP003119.3, GDPD4, AQP11, GAB2, AP000893.2, ENSG00000269939, ANKRD42, ANKRD42-DT, DEUP1, MED17, AMOTL1, SESN3, YAP1-DT, GUCY1A2, ATM, AP001781.1,
APOA5, CD3E, AP004609.1, RN7SL688P, UPK2, HYOU1, C2CD2L, C1QTNF5, NECTIN1, ENSG00000254854, OAF, GRAMD1B, VWA5A, ESAM-AS1, ENSG00000260209, HYLS1, ETS1, MIR6090, KCNJ5-AS1, ADAMTS15, LINC02714, SLC6A12-AS1, NINJ2-AS1, ERC1, AC004803.1,
ENSG00000256902, ENSG00000256030, AC005865.2, ENSG00000291189, THCAT155, ANO2, NOP2, M6PR, MANSC1, AC008115.1, BCAT1, ENSG00000255921, PTHLH, CCDC91, DNM1L, LINC02963, AMIGO2, PCED1B, AC008083.2, DRC2, RPL32P27, DDN, PRKAG1, C1QL4, KCNH3,
AC020612.4, PRPF40B, AQP6, ENSG00000257830, AC121757.1, AAAS, SMUG1, IKZF4, ZC3H10, AC026120.3, LOC124902947, MBD6, DCTN2, KIF5A, AGAP2-AS1, GIHCG, SLC16A7, TBK1, AC135279.4, RAB3IP-DT, LRRIQ1, TSPAN19, RLIG1, LINC02391, ENSG00000257360,
ENSG00000236349, NTN4, AC007656.2, ARL1, TDG, ENSG00000288744, CHST11, C12orf75, ENSG00000257129, FICD, LINC01498, FAM222A, ENSG00000279925, LINC02356, TRAFD1, RASAL1, SLC8B1, PXN, PLA2G1B, CABP1, CABP1-DT, CCDC62, DNAH10, CCDC92, AC073593.2,
RIMBP2, ULK1, ENSG00000279283, ZNF140, ZNF10, ENSG00000256825, MPHOSPH8, IL17D, AL161772.1, EEF1AKMT1, MIPEP, PCOTH, CPAP, AL159978.1, MTIF3, ENSG00000289827, LNX2, CDX2, ENSG00000225039, AL353648.1, USPL1, RFXAP, UFM1, LINC00571, SLC25A15,
AKAP11, ENSG00000226519, SMIM2-AS1, PHF11, ARL11, KLF5, DOCK9, ZIC2, BIVM, AL442128.2, MCF2L, ENSG00000235280, LAMP1, SLC9D1, ANG, ZNF219, TOX4, RAB2B, DHRS4, DHRS4-AS1, CARMIL3, RNF31, ENSG00000259529, GMPR2, G2E3-AS1,
PSMA6, INSM2, NKX2-1, FBXO33, LOC105370460, ENSG00000251363, LOC100422641, ENSG00000259155, NEMF, CDKL1, AL359397.1, SAV1, ENSG00000289866, FRMD6, ENSG00000258537, FBXO34, FBXO34-AS1, ENSG00000258592, TIMM9, KIAA0586, JKAMP, TRMT5, SLC38A6, PRKCH, SNAPC1,
PIGH, GALNT16, TTC9, TTC9-DT, MAP3K9, SIPA1L1-AS1, AC005280.1, AC013451.2, DLST, AF111167.1, ENSG00000289340, ENSG00000259319, IFT43, LINC01629, POMT2, GSTZ1, STON2, ENSG00000287663, LINC02321, RPS6KA5, AL135818.2, TC2N, IFI27L2, SLC25A29, AL118558.3,
ENSG00000289482, ENSG00000289840, INF2, SIVA1, AL583722.2, AKT1, CRIP2, ENSG00000257341, ENSG00000230157, PWAR1, NOP10, NUTM1, SPRED1, ENSG00000137843, ENSG00000279537, ANKRD63, BAHD1, RAD51, RAD51-AS1, PPP1R14D, SPINT1, SPINT1-AS1, DLL4, NDUFAF1, RTF1,
TYRO3, ZNF106, ENSG00000260282, MAPDA, LCMT2, PDIA3, CATSPER2P1, B2M, SORD, AC051619.4, AFG2B, LOC105370802, SPPL2A, AP4E1, PYGO1, ENSG00000285805, LINC03065, ADAM10, ENSG00000286897, MYO1E, FAM81A, ENSG00000259238, AC009560.1, HERC1, DAPK2,
CIAO2A, CSNK1G1, PARP16, SMAD3, C15orf61, IQCH-AS1, RNU6-1, LARP6, HEXA, HEXA-AS1, ENSG00000260729, ADPGK, CD276, UBL7, UBL7-DT, ENSG00000260103, AC012435.3, CIB2, CHRNB4, RPL18P11, ENSG00000290426, RASGRF1, ZFAND6, LOC105370921, SH3GL3,
AKAP13, MIR7706, AEN, ENSG00000261549, MESP1, IDH2, ENSG00000259685, GDPGP1, CIB1, ENSG00000284626, TTLL13, ENSG00000261147, LINC01585, PRC1-AS1, PRC1, SLCO3A1, NR2F2-AS1, ALDH1A3, LRRK1, SNRPA1, NPRL3, NME4, ENSG00000282907, HAGHL, UQCC4,
MAPK8IP3, RAB26, CEMP1, MIR3178, ENSG00000260565, PRSS27, FLYWCH1, BICDL2, LOC124900372, ZNF213, OR1F1, OR2C1, ADCY9, LOC105371062, RBFOX1, ENSG00000140650, TMEM186, SNX29, NPIPB2, ENSG00000175604, PDXDC1, ENSG00000263237, LDAF1, DNAH3, CRYM,
ABCA15P, OTOA, SMG1P1, RRN3P3, ENSG00000291060, LCMT1, LCMT1-AS1, NFATC2IP, ENSG00000103472, ENSG00000284671, SPN, SEZ6L2, ENSG00000247735, TMEM219, YPEL3, YPEL3-DT, MAPK3, ZNF771, ENSG00000260678, PHKG2, MIR762HG, MIR4519, AC135048.2, HSD3B7, AC135050.4,
TGFB1I1, AC074050.2, GPT2, DNAJA2, DNAJA2-DT, AC096996.3, LONP2, LOC105371240, LINC02168, ENSG00000260057, CES5A, MT2A, ARL2BP, ADGRG3, USB1, ZNF319, GINS3, AC009118.2, NDRG4, CMTM4, TRADD, SLC9A5, TPPP3, AGRP, ACD,
PARD6A, ENKD1, C16orf86, SLC12A4, ESRP2, AC020978.4, AC126773.3, ENSG00000260537, MTSS2, ENSG00000260156, CALB2, ENSG00000261348, ENSG00000279591, FA2H, LDHD, TMEM170A, LINC02125, ENSG00000261235, OSGIN1, HSDL1, DNAAF1, ENSG00000261471, KIAA0513, ENSG00000289551, CLMB,
AC010536.3, SLC7A5, ENSG00000224888, CBFA2T3, CHMP1A, SPATA33, CDK10, LINC02166, SPIRE2, TCF25, TLCD3A, TLCD2, WDR81, OR1E2, AC027796.1, CAMKK1, PIMREG, KCTD11, TMEM256, ENSG00000262481, CHRNB1, CNTROB, TRAPPC1, TMEM107, ENSG00000266824,
ENSG00000271002, LINC00324, PEMT, AC020558.1, MIEF2, SHMT1, MFAP4, ULK2, SPECC1-DT, NATD1, SLC46A1, AC015917.2, TLCD1, SEZ6, TP53I13, ENSG00000290082, AC104564.3, AC104564.4, AC104982.2, TEFM, RNF135, EVI2A, ENSG00000278977, AC004253.2, UTP6,
RHOT1, LNCMB1, AC026620.1, CDK5R1, LIG3, SLFN12, RDM1, LOC105371749, MRM1, HNF1B, LRRC37A11P, ENSG00000266013, PNMT, ERBB2, IKZF3, KRTAP2-3, KRT19, RAB5C, ENSG00000267261, ENSG00000267658, STAT3, COASY, PSMC3IP, AC067852.5, DHX8,
MPP2, SLC25A39, LOC124904009, FMNL1, ENSG00000267121, MAP3K14, ARHGAP27, ENSG00000264589, MAPT-IT1, ENSG00000291018, KPNB1-DT, TBX21, ENSG00000263798, HOXB6, ENSG00000244649, LINC03057, AC091179.1, SNF8, ENSG00000289021, PHOSPHO1, ZNF652, ZNF652-AS1, ENSG00000229944, SLC35B1, AC015795.1,
AC005920.1, AC005920.3, TOM1L1, TRIM25, AC015912.3, AC015813.4, SMG8, RNU6-450P, AC025048.1, USP32, BRIP1, AC005972.3, PECAM1, AC005332.1, WIPI1, AC007639.1, ENSG00000200783, MIF4GD-DT, SMIM5, SPHK1, RHBDF2, LOC105274304, TMEM235, ENSG00000279886, TIMP2,
ENDOV, RNF213-AS1, TMEM105, RENO1, SLC25A10, MILIP, DUS1L, EMILIN2, ENSG00000289061, MYL12A, AP005329.3, MPPE1, AP001269.4, LDLRAD4, MC5R, GATA6, GATA6-AS1, NPC1, LAMA3, AQP4, DSC2, ENSG00000265888, ZNF397, ZNF396, AC055840.1,
EPG5, HAUS1, ZBTB7C, ENSG00000286583, POLI, ENSG00000277324, MALT1, MALT1-AS1, TNFRSF11A, CYB5A, ZNF407, ZNF407-AS1, NFATC1, PARD6G-AS1, PLPP2, ARID3A, ATP5F1D, PWWP3A, C19orf25, ADAMTSL5, AC005256.1, ATP8B3, GADD45B, AC092068.2, SLC39A3,
ENSG00000267001, S1PR4, ENSG00000289471, MFSD12, AC005786.2, TJP3, ENSG00000289254, TIPE1, MIR7-3HG, MIR7-3, MLLT1, TUBB4A, SH2D3A, FCER2, MIR4999, S1PR2, AC011511.3, S1PR5, ELOF1, ZNF700, ENSG00000286098, ZNF844, FBXW9, SYCE2, MIR5695,
AC011446.3, MRI1, MIR1199, ASF1B, ADGRL1-AS1, DNAJB1, TECR, MIR639, NOTCH3, KLF2, SLC35E1, LOC105372295, AC008764.7, TMEM38A, F2RL3, ANO8, FCHO1, PDE4C, LSM4, AC010335.1, UPF1, GDF1, CERS1, NR2C2AP, PBX4,
ZNF682, ZNF737, LOC105372321, ZNF257, ZNF536, AC005597.1, ANKRD27, RHPN2, KCTD15, WTIP, ZNF792, RBM42, ZNF345, ENSG00000291239, SPINT2, C19orf33, ENSG00000267375, SAMD4B, AC011445.2, ENSG00000288919, SERTAD1, AC010271.2, SERTAD3, AXL, TGFB1,
PCAT19, ERFL, ATP1A3, ENSG00000285505, GSK3A, ENSG00000279539, PLAUR, ZNF223, BCL3, TOMM40, ZNF296, PPP1R37, ENSG00000267348, ERCC2, PPP1R13L, ERCC1, FOSB, RTN2, QPCTL, SNRPD2, CCDC61, DACT3-AS1, BBC3, LOC124904731, CCDC9,
AC008532.1, LIG1, ZSWIM9, DBP, MAMSTR, NUCB1-AS1, AC026803.2, FTL, LHB, ENSG00000267335, CGB1, SNRNP70, HRC, AC011450.1, PTH2, AC011495.3, RNU6-841P, ENSG00000269403, ZNF677, MYADM, MBOAT7, EPS8L1, ENSG00000267110, LINC01864, AC006116.9,
ZNF542P, ZNF71, ZIM2-AS1, PEG3, ZNF548, ENSG00000269533, ZNF549, ZNF416, RNF225, ZNF446, AC012313.7, RSAD2, CMPK2, ENSG00000230515, ENSG00000290023, ADAM17, ENSG00000271855, CYS1, MYCN, SMC6, GEN1, WDR35, WDR35-DT, GDF7, APOB,
TDRD15, FKBP1B, GAREM2, CIMIP2C, DPYSL5, TMEM214, SUPT7L, SLC4A1AP, FOSL2, YPEL5, YIPF4, RASGRP3, HEATR5B, GPATCH11, PRKD3, PRKD3-DT, RNU6-951P, GALM, EML4, EML4-AS1, KCNG3, THADA, AC009236.2, PRKCE, ENSG00000234690,
RNU6-433P, CCDC85A, CCT4, WDPCP, CNRIP1, ANTXR1, GFPT1, C2orf42, LINC01143, AC073263.1, HK2, SUCLG1, ENSG00000289076, ENSG00000186854, KCMF1, AC062037.3, C2orf68, ENSG00000229498, DUSP2, ITPRIPL1, KANSL3, SEMA4C, ACTR1B, ZAP70, INPP4A,
LIPT1, ENSG00000273155, CHST10, PDCL3, ENSG00000289077, TBC1D8, TBC1D8-AS1, NCK2, GCC2, RANBP2, ENSG00000259863, NPHP1, AC017002.6, ENSG00000236307, TTL, CKAP2L, ENSG00000287165, WASH2P, DBI, C2orf76, TMEM37, SCTR-AS1, GLI2, NIFK, AMMECR1L,
KIF5C, NMI, STAM2, AC079790.2, UPP2, TANC1, WDSUB1, GCA, B3GALT1-AS1, SPC25, SSB, ERICH2, CDCA7, ENSG00000289349, HOXD3, HOXD1, HAGLR, MIR7704, SESTD1, ITGA4, ITPRID2, ENSG00000260742, AC009315.1, FSIP2, ENSG00000226747,
SLC40A1, GLS, HECW2, AC020550.2, SATB2-AS1, SGO2, ORC2, ENSG00000183308, TMEM237, AC007279.2, FZD7, AC079354.3, AC009498.1, SAILR, ACADL, ENSG00000289002, XRCC5, IGFBP2, CATIP, CATIP-AS1, ENSG00000288819, TTLL4, CFAP65-AS1, ENSG00000290093, ZFAND2B,
DNAJB2, OBSL1, AC009955.2, EPHA4, SGPP2, SERPINE2, RHBDD1, ENSG00000290086, SP100, B3GNT7, NMUR1, PDE6D, NPPC, DIS3L2, ENSG00000237126, HJURP, RAMP1, IFT54, RNPEPL1, CAPN10, CAPN10-DT, STK25, ENSG00000289555, ENSG00000233806, SOX12,
TRIB3, TBC1D20, LOC100289473, PDYN-AS1, STK35, ZNF343, CPXM1, ADISSP, CENPB, SMOX, TRMT6, MCM8, ENSG00000286235, JAG1, ENSG00000230990, FLRT3, LOC284788, ENSG00000234832, NINL, TSPY26P, C20orf203, MAPRE1, ENSG00000279253, MMP24OS, ENSG00000235214,
ENSG00000242507, ERGIC3, RAB5IF, SAMHD1, AL034422.1, ZHX3, LPIN3, TOX2, OSER1-DT, TTPAL, STK4-DT, RBPJL, CTSA, SLC12A5, ELMO2, AL354813.1, SULF2, AL035106.1, SNAI1, LINC01270, PARD6B, ZNF217, ENSG00000287886, NKILA, STX16,
CTSZ, PRELID3B, ZNF831, FAM217B, AL357033.1, ENSG00000272259, RTEL1-TNFRSF6B, RGS19, LOC102724023, MIR548XHG, MRPL39, APP, APP-DT, ADAMTS1, MIS18A, PAXBP1, EPCIP-AS1, RUNX1-AS1, CBR1, ENSG00000289001, DSCR9, AP001432.1, KCNJ6, ENSG00000205622, AF129408.1,
PDXK, AATBC, ADARB1, LINC00334, LINC01694, SPATC1L, ENSG00000228404, HDHD5, HDHD5-AS1, BID, SEPTIN5, SEPT5-GP1BB, GP1BB, TANGO2, ZDHHC8, PRODHLP, DGCR6L, AC007663.3, ENSG00000278667, LRP5L, CRYBB2P1, ZNRF3-AS1, CASTOR1, TBC1D10A, RNF215,
PES1, SFI1, ENSG00000230866, RBFOX2, TXN2, TST, MIR658, DMC1, PDGFB, MRTFA, LINC01315, LOC101927344, SERHL, TTLL1, PNPLA3, SMC1B, RIBC2, PANX2, SELENOO, TRABD-AS1, MAPK12, ENSG00000273272, ARSA, ENSG00000289244, BHLHE40,
LHFPL4, TTLL3, IL17RE, TATDN2, ENSG00000276678, PPARG, LINC02022, ENSG00000223398, LINC00620, ENSG00000228956, KAT2B, SLC4A7, ENSG00000272282, CMTM8, AC097639.1, CRTAP, ITGA9-AS1, ACAA1, CSRNP1, AC092053.2, ANO10, ENSG00000271192, ZNF852, ZNF502, ELP6,
ENSG00000164053, AC134772.1, TREX1, WDR6, LAMB2, TRAIP, MIR5787, SEMA3B, LOC101928965, HEMK1, DOCK3, MIR4787, GNL3, PXK, PTPRG, LOC105377155, CCDC137P1, LINC00870, GXYLT2, ENSG00000278934, ENSG00000234629, LINC00879, NIT2, TMEM45A, TFG,
NXPE3, PHLDB2, BOC, SPICE1, ENSG00000285943, LRRC58, BTNL12P, SLC49A4, CCDC14, LOC124909426, LOC105374088, PLXNA1, CDV3, RYK, PIK3CB, GRK7, GK5, WWTR1-AS1, WWTR1, ENSG00000240477, ENSG00000244265, PLCH1, ENSG00000240875, GFM1, KPNA4,
KRT8P12, LRRC34, LRRIQ4, RNU4-38P, PRKCI, LINC02015, PIK3CA, PIK3CA-DT, VWA5B2, MIR1224, CAMK2N2, EPHB3, MAP3K13, ST6GAL1, RTP4, CLDN1, LOC124906319, LINC02026, TMEM44, ENSG00000229334, AC106706.1, LINC01968, TM4SF19, ENSG00000273331, UBXN7-AS1,
FBXO45, WDR53, PIGX, CEP19, PIGZ, ENSG00000226435, ENSG00000291192, SLC49A3, PCGF3, AC147067.1, FGFR3, LETM1, POLN, HAUS3, ENSG00000290263, RGS12, ADRA2C, CRMP1, LINC02481, BLOC1S4, KIAA0232, ABLIM2, ENSG00000290015, HS3ST1, ENSG00000287778,
ENSG00000250634, ENSG00000249320, RELL1, KLHL5, UGDH, LINC02265, APBB2, AC108050.1, LINC00682, NFXL1, SPINK2, UTP3, RNU6-784P, AC096759.2, CXCL11, RPL36P8, ANTXR2, RASGEF1B, LOC124900890, ENSG00000250325, PLAC8, TSPAN5, SLC9B2, TBCK, AIMP1,
SGMS2, CYP2U1, HADH, CASP6, PITX2, TIFA, PRSS12, METTL14, MAD2L1, ENSG00000250938, LARP1B, SLC7A11, GUSBP5, PRMT9, ARHGAP10, NR3C2, DCLK2, FBXW7, MIR4453HG, MIR4453, FHDC1, ENSG00000287642, ENSG00000288637, LRAT, NPY1R,
KLHL2, AC080188.1, DCTD, STOX2, IRF2-DT, AC099343.4, ENSG00000286256, CFAP97, RNU6-1055P, F11-AS1, SDHA, CCDC127, ENSG00000286001, ENSG00000248925, PDCD6, PDCD6-AHRR, ROPN1L, ENSG00000250600, ENSG00000250106, MYO10, ENSG00000249572, ENSG00000250629, TTC33, ZBTB35, HTR1A,
ENSG00000269961, ENSG00000247993, ENC1, ENSG00000250574, F2R, ENSG00000225407, ZFYVE16, ENSG00000289317, CCNH, NR2F1, RFESD, RHOBTB3, RGMB-AS1, FAM174A, FAM174A-DT, EFNA5, PRR16, PPIC, ENSG00000249996, CSNK1G3, ENSG00000288766, LINC02240, AC011416.3, SLC12A2, GDF9,
UQCRQ, SMAD5, ENSG00000275646, SPOCK1, REEP2, CTNNA1, CTNNA1-AS1, CXXC5-AS1, PSD2-AS1, NRG2, PCDHAC1, PCDHGA8, DELE1, FGF1, YIPF5, PPP2R2B, SYNPO, CLMAT3, LOC100652758, GLRA1, GALNT10, SAP30L, SAP30L-AS1, AC025437.4, EBF1,
ZBED8, SLU7, LINC01366, DRD1, GPRIN1, DDX41, NHP2, ENSG00000289726, HMGB3P22, AC008443.9, ENSG00000271361, ENSG00000288612, ENSG00000272277, CDYL-AS1, AL031123.5, ENSG00000238221, TFAP2A-AS2, TFAP2A, SMIM13, NEDD9, AL157373.2, PHACTR1, SIRT5, ENSG00000286316, RNF182,
ENSG00000285639, MYLIP, TPMT, KDM1B, GMNN, CARMIL1, TRIM38, H4C2, ENSG00000234816, H2BC3, H3C3, H4C4, H3C4, H2BC8, H1-3, H2BC11, H2AC11, ZNF204P, LINC01012, H2BC16P, H2AC16, H4C13, ZNF165, AL121944.1, ZSCAN16,
AL358933.1, ZSCAN16-AS1, ENSG00000227262, HLA-K, ENSG00000270604, ENSG00000229836, MICB, SKIC2, NELFE, PBX2, HLA-DRA, LINC03219, ENSG00000289559, HLA-DPB1, HSD17B8, ENSG00000289975, HCG25, KIFC1, PHF1, ENSG00000204188, SMIM29-AS1, SMIM29, RPL10A, MAPK14, RNF8,
CMTR1, DNAH8, SLC35B2, DRC5, CYP39A1, SLC25A27, CD2AP, CILK1, LRRC1-DT, LRRC1, ZNF451, PRIM2, ENSG00000286875, PGM3, RWDD2A, LINC02535, CNR1, ANKRD6, CASP8AP2, LOC644269, BACH2, ENSG00000260271, KLHL32, COQ3, ENSG00000260000,
CD24, ENSG00000286691, SLC60A2, SLC60A2-DT, FYN, FYN-DT, ENSG00000289198, HDAC2, GJA1, RNF217, RNF217-AS1, HEY2, ECHDC1, LAMA2, SAMD3, TMEM200A, LINC01013, STX7, MYB, PERP, CCDC28A, CCDC28A-AS1, ENSG00000288714, STXBP5, ENSG00000216621,
RMND1, RGS17, MIR4466, AL355297.2, AL133538.1, AL627443.3, FAM120B, PDGFA, SUN1, ZFAND2A, ZFAND2A-DT, TMEM184A, ELFN1-AS1, TTYH3, GNA12, AC092428.1, RADIL, RBAK, RBAK-RBAKDN, AC006483.2, USP42, ZNF316, C1GALT1, PHF14, HDAC9,
ENSG00000105889, PALS2, ENSG00000289053, HOXA7, HOXA11-AS, HOXA13, ENSG00000243766, ENSG00000276609, CREB5, AC005013.1, PRR15, ENSG00000223813, FKBP14, MTURN, LOC105375216, KBTBD2, MATCAP2, ANLN, SFRP4, AMPH, YAE1-DT, YAE1, MPLKIP, SUGCT, GLI3,
UBE2D4, AEBP1, YKT6, LINC03211, COBL, ENSG00000280890, AC099681.2, ERV3-1, CRCP, ENSG00000290090, STX1A, CLDN4, ENSG00000287815, CLIP2, PTPN12, SRI, AC003991.1, AC002456.1, SAMD9L, GNGT1, LOC107986822, TMEM130, ARPC1B, TSC22D4, EPHB4,
UFSP1, MUC17, ORAI2, DNAJC2, AC004917.1, LINC02577, LAMB1, NRCAM, DNAJB9, THAP5, IFRD1, LOC128031837, ENSG00000288640, CAV2-DT, CAV1, KCND2, ENSG00000242588, ENSG00000273270, RNA5SP242, RNA5SP243, SMKR1, UBE2H, ENSG00000244036, SSMEM1, MEST,
SLC35B4, AC024084.1, DENND11, TRBV8-1, EPHA1, EPHA1-AS1, ZNF786, ZNF425, RN7SL521P, ZNF212, KRABD3, ABCB8, LOC128092247, GBX1, LINC01287, HTR5A, AC009403.3, DYNC2I1, ENSG00000229435, ARHGEF10, ENSG00000253853, AC018398.1, AGPAT5, ENSG00000249898, FAM86B3P,
CLDN23, MFHAS1, ERI1, LOC729732, ENSG00000284613, MTUS1, MTUS1-DT, PSD3, SH2D4A, DMTN, BMP1, LOC105379321, TNFRSF10B, TNFRSF10B-AS1, R3HCC1, LOXL2, ENTPD4, NEFM, KCTD9, PTK2B, PBK, LOC100130612, SCARA5, ZNF395, GTF2E2,
NRG1, POFUT3, DUSP26, DDHD2, AC084024.4, GOLGA7, ANK1, ENSG00000271938, ENSG00000289603, RNF170, HOOK3, MIR4469, RB1CC1, ENSG00000288818, LYPLA1, XKR4-AS1, SDCBP, AC022182.2, ASPH, MIR4470, MYBL1, TRAM1, LACTB2-AS1, TRPA1, JPH1,
LOC102724858, ENSG00000253677, IMPA1, LINC02235, DECR1, FLJ46284, AC084346.1, FSBP, DPY19L4, TP53INP1, FBXO43, ENSG00000202360, ENSG00000253669, EBAG9, EBAG9UORF, CSMD3, AC055788.1, TBC1D31, FAM91A1, LRATD2, ENSG00000278324, ENSG00000289405, AC040914.1, AGO2, ENSG00000280303,
MROH5, LOC124902031, ARC, THEM6, LNCOC1, AC108002.1, TOP1MT, RHPN1, RHPN1-AS1, GFUS, ENSG00000254973, GPAA1, TMEM276-ZFTRAF1, TMEM276, LRRC24, DMRT3, AL353732.1, ENSG00000235108, AL449423.1, AQP3, ANKRD18B, NUDT2, KIF24, MYORG, SPMIP6,
ENSG00000288583, DNAJB5, DNAJB5-DT, SPAG8, PAX5, FBXO10, FRMPD1, SLC25A51, ENSG00000237557, ENSG00000212952, FAM88E, ENSG00000226007, ADGRF5P1, CEP78, ENSG00000289440, TLE1, TLE1-DT, ENSG00000287750, SEMA4D, GADD45G, SYK, AL161729.1, SLC35D2, TRMO, AL499604.1,
NR4A3, ALDOB, ENSG00000270982, SMC2, CT70, FSD1L, ENSG00000279609, ENSG00000225513, SUSD1, KIAA1958, ENSG00000230185, BSPRY, WHRN, MEGF9, DAB2IP, NDUFA8, MORN5, PTGS1, NR6A1, OLFML2A, ENSG00000229582, SNORA65, CDK9, MIR3960, MIR2861,
FPGS, AL360268.1, TMSB4XP4, ASS1, FIBCD1, AL445645.1, SLC2A6, NACC2, AJM1, RNF229, STPG3-AS1, NOXA1, GTPBP6, CTPS2, SYAP1, NHS, BCLAF3, SAT1, SAT1-DT, LOC127933115, CXorf58, APOO, XK, DYNLT3, ATP6AP2,
CHST7, TBC1D25, WAS, PIM2, PRAF2, MAGED1, MAGEH1, MIR4536-2, MIR4536-1, MSN, HEPH, KIF4A, PDZD11, DLG3, PHKA1, ZDHHC15, ATP7A, ENSG00000248503, DIAPH2, BTK, FAM199X, NCBP2L, MID2, LRCH2, DOCK11,
SEPTIN6, ENSG00000279601, MCTS1, LOC105373334, STK26, ENSG00000223749, MIR424, PABIR3, SMIM10, ARHGEF6, VMA21, AF274853.1, NSDHL, CETN2, ENSG00000063587, ZFP92, SPRY3, TMLHE, PLEKHN1, AL645608.1, LOC100288175, MXRA8, ANKRD65, CDK11B, FO704657.1,
TPRG1L, AL513320.1, TP73, GFOD3P, HES2, AL031848.1, SPSB1, TMEM201, PIK3CD-AS1, LZIC, NMNAT1, AL357140.2, SRM, RNU5E-4P, PLOD1, LINC02766, AADACL3, AL031283.3, HSPB7, CPLANE2, NBPF1, RCC2-AS1, IFFO2, PLA2G2C, HSPG2,
TCEA3, ASAP3, FUCA1, GRHL3, LINC02800, ENSG00000232298, NIPAL3, AL445648.1, MAN1C1, PAQR7, ENSG00000223624, KDF1, TRNP1, TENT5B, ENSG00000235912, ENSG00000233975, THEMIS2, SNHG3, RAB42, TMEM200B, AIRIM, FHL3, POU3F1, MIR3659HG, LOC130932201,
ZFP69B, ZFP69B-DT, SLFNL1, PTPRF, KDM4A, ENSG00000284989, SLC6A9, RNU5D-1, BTBD19, EFCAB14, STIL, FOXE3, AGBL4-AS1, DMRTA2, KTI12, ENSG00000224680, ZYG11B, CZIB, CZIB-DT, ENSG00000230138, AL357673.2, TTC4, AC096536.2, FYB2, HOOK1,
CYP2J2, MIR6068, CACHD1, IL23R, PTGER3, SNORD45C, AK5, GIPC2, ADGRL2, ENSG00000289881, RN7SKP272, TGFBR3, GFI1, MIR760, GCLM, SNX7, ENSG00000280040, FRRS1, AGL, ENSG00000225938, WDR47, CYB561D1, GSTM3, KCNA2, CEPT1,
DRAM2, INKA2, INKA2-AS1, TAFA3, MAGI3, LOC124904669, IGSF3, MIR320B1, PTGFRN, WDR3, GDAP2, AC244453.2, RNVU1-31, ENSG00000244619, LOC124904613, ENSG00000230832, ENSG00000289041, GOLPH3L, PSMD4, RFX5, RFX5-AS1, S100A11, ENSG00000238279, S100A3, AL358472.4,
RAB13, ENSG00000285641, IL6R, IL6R-AS1, CHRNB2, LOC107985206, FLAD1, ZBTB7B, ENSG00000289103, EFNA4, EFNA4-EFNA3, MUC1, SCAMP3, HCN3, ARHGEF2, GLMP, NAXE, METTL25B, ISG20L2, HDGF, NTRK1, LRRC71, IFI16, IGSF9, ENSG00000274562,
LY9, ITLN1, KLHDC9, RNU6-481P, DDR2, ENSG00000225122, MGST3, MAEL, ILDR2, FMO4, DNM3, KLHL20, FAM20B, ENSG00000236539, KIAA1614, RGS16, ENSG00000236278, DDX59, DDX59-AS1, INAVA, ARL8A, LGR6, ACTG1P25, ENSG00000291234, RABIF,
SOX13, AL592146.2, GOLT1A, SLC45A3, IKBKE, DYRK3, ENSG00000289071, PLXNA2, G0S2, TRAF5, NEK2-DT, LPGAT1, LPGAT1-AS1, NENF, LOC105372906, SLC30A10, IARS2, ENSG00000289142, RN7SKP49, ENAH, ENSG00000289602, AC099066.1, CTSBP1, RNA5SP18, KCNK1,
ENSG00000289305, SLC35F3, AL355472.2, ENSG00000289377, RBM34, ENSG00000289114, B3GALNT2, GPR137B, MIR4428, FMN2, FH, DIP2C, KLF6, ENSG00000288755, AKR1E2, ENSG00000291045, ENSG00000228685, ENSG00000240180, LINC02642, GATA3-AS1, PROSER2-AS1, CDC123, NUDT5, ENSG00000235410, PTER,
PLXDC2, LOC124902388, NEBL, ENSG00000231920, AL158211.3, RNA5SP304, ENSG00000228667, ANKRD26, MPP7, ENSG00000282996, RNU6-270P, LINC01518, BMS1, RET, RASGEF1A, DEPP1, CISD1, PHYHIPL, ARID5B, RTKN2, EGR2, REEP3, HERC4, ATOH7, STOX1,
COL13A1, EIF4EBP2, CDH23, CHST3, RNU6-883P, SYNPO2L, VCL, ZNF503, ENSG00000225652, ENSG00000272734, MIR4678, RNLS, ENSG00000289952, IFIT2, IDE, RBP4, PAWRP1, PI4K2A, CNNM1, ABCC2, ENSG00000270623, OLMALINC, ENSG00000289301, SEC31B, PITX3,
MIR146B, C10orf95, INA, PDCD11, ATP5MK, GPAM, ADRB1, VWA2, ENO4, VAX1, EMX2, LINC02944, GRK5, FGFR2, PLEKHA1, PSTK, HMX3, FAM53B, FANK1, MKI67, LINC01164, NKX6-2, ENSG00000224758, ZNF511, ZNF511-PRAP1,
PGGHG, HRAS, LMNTD2-AS1, MIR210, MIR210HG, TALDO1, CEND1, SLC25A22, RPLP2, ENSG00000287935, TRPM5, KCNQ1OT1, CDKN1C, OSBPL5, AC108448.1, XNDC1CP, ART5, AC022762.1, CAVIN3, LOC124902623, AC091564.2, TPP1, AC091564.6, SYT9-AS1, ADM,
CTR9, GALNT18, TEAD1, BMAL1, ENSG00000290083, CALCP, LINC02682, TMEM86A, ENSG00000279266, HTATIP2, PRMT3, ENSG00000255293, BDNF, LINC02742, AL035078.3, WT1, EHF, RAG1, TRAF6, ENSG00000280331, ALX4, ENSG00000255267, CHRM4, LRP4, CSTPP1,
PACSIN3, SLC39A13, SLC39A13-AS1, TIMM10, UBE2L6, MIR130AHG, GLYATL1-AS1, OR10V2P, STX3, MRPL16, VWCE, LRRC10B, MIR4488, MYRF, ROM1, EML3, UBXN1, TTC9C, POLR2G, CHRM1-AS1, LGALS12, ENSG00000288852, ENSG00000289058, CAPN1, CAPN1-AS1,
EHBP1L1, PACS1, AP006287.2, RIN1, BRD9P1, C11orf86, NDUFV1, NDUFV1-DT, ACY3, ENSG00000254610, ENSG00000290995, ALDH3B1, TCIRG1, ENSG00000289908, CPT1A, ENSG00000260877, CTTN, ENSG00000246889, DNAJB13, C2CD3, PPME1, AP001189.5, PAK1, KCTD14, PRCP,
CTSC, LOC101929174, NOX4, SMCO4, CCDC82, ARHGAP42, ARHGAP42-AS1, PGR, ENSG00000282728, PDGFD, LINC02552, ELMOD1, NPAT, POGLUT3, EXPH5, POU2AF3, SIK2, ZBTB16, ENSG00000289230, RBM7, C11orf71, ENSG00000255663, CADM1, ENSG00000246100, BACE1,
SCN2B, MPZL2, ENSG00000280032, IFT46, ENSG00000255239, DRC12, CBL, LOC124900305, NRGN, ESAM, AP000866.6, PKNOX2-DT, LOC403312, AP000842.1, IGSF9B, NINJ2, FBXL14, LOC124902860, AC125807.2, TSPAN9, PRMT8, CRACR2A, ENSG00000283138, TNFRSF1A, SCNN1A,
ENSG00000269968, COPS7A, ENSG00000288814, P3H3, ENSG00000111671, RPL13P5, LRRC23, C1RL, C1RL-AS1, CLSTN3, AC018653.3, FOXJ2, RIMKLB, ETV6, HEBP1, AC023790.2, AC022276.1, PLBD1, PLBD1-AS1, ENSG00000289909, RERG, LOC124902888, PYROXD1, SPX, DNAI7,
ETFRF1, RASSF8-AS1, SSPN, FAR2, DENND5B-AS1, ALG10B, TMEM117, COL2A1, ZNF641, AC090115.1, ADCY6, ADCY6-DT, RND1, RHEBL1, SPATS2, TMBIM6, AQP5-AS1, TMPRSS12, SLC4A8, SLC4A8-AS1, AC068987.2, TMDD1, SPRYD3, RARG, CISTR,
ENSG00000277994, HOXC-AS1, MIR148B, ZNF385A, TMT1B, RDH5, GDF11, DGKA, RPS26, AC034102.3, COQ10A, GLS2, ENSG00000285528, NAB2, LRP1, TSFM, SRGAP1, RASSF3, LINC02389, HMGA2, HELB, ENSG00000257336, BEST3, KCNC2, OSBPL8,
ENSG00000257526, CSRP2, SLC6A15, ENSG00000258815, KITLG, LOC105369885, AC010201.3, LINC01619, RN7SKP263, PLXNC1, NR2C1, AMDHD1, CCDC38, RN7SKP11, NEDD1, GAS2L3, DRAM1, WASHC3, ASCL1, EID3, MTERF2, AC008119.1, SELPLG, TCHP, MIR6760,
BRAP, ACAD10, RPL7AP60, RNFT2, NOS1, LINC02440, RAB35, RAB35-AS1, SIRT4, HNF1A-AS1, OASL2P, CAMKK2, TMEM120B, AC084018.1, SETD1B, CFAP251, ENSG00000280138, PITPNM2, RILPL2, ENSG00000280097, LINC02372, LOC105370061, ENSG00000249345, ENSG00000279388, EP400P1,
ZNF84, ZNF84-DT, FGF9, ENSG00000289860, LINC00327, TNFRSF19, SPATA13, CDK8, GTF3A, PDX1, FLT3, SLC46A3, ENSG00000279499, ENSG00000237879, STARD13, AL627232.1, SOHLH2, SPART-AS1, SPART, CSNK1A1L, WBP4, KBTBD6, KBTBD6-DT, KBTBD7, RGCC,
ENSG00000283554, AL512506.1, NUFIP1, GPALPP1, GTF2F2, RB1, RB1-DT, RCBTB2, AL157813.1, ENSG00000289900, MLNR, INTS6, DHRS12, ENSG00000231856, NEK5, LOC101929657, ENSG00000290856, CNMD, MIR759, LINC00383, COMMD6, LMO7-AS1, ENSG00000226683, ABCC4, FARP1,
CLYBL-AS2, POGLUT2, BIVM-ERCC5, ABHD13, AL161431.1, AL162497.1, F10-AS2, TMEM255B, ENSG00000259060, RNASE4, ENSG00000259171, ENSG00000259130, TMEM253, TRAV36DV7, TRAJ31, ENSG00000259003, ENSG00000259054, LRP10, HAUS4, MIR4707, C14orf93, ENSG00000270433, BCL2L2-PABPN1, AP1G2, PSME2,
IPO4, AL136295.17, NEDD8, NEDD8-MDP1, RABGGTA, AL096870.6, AL096870.8, DHRS1, NOP9, CIDEB, LTB4R2, AL139023.1, COCH, DTD2, ENSG00000203546, AL352984.1, ENSG00000279423, AL133304.2, ENSG00000253563, NKX2-8, FOXA1, ENSG00000286123, DNAAF2, ARF6, ENSG00000289531,
TRIM9, GNPNAT1, GNPNAT1-DT, BMP4, LGALS3, PELI2, GPR135, RTN1, ENSG00000258995, MTHFD1, ENSG00000234911, HSPA2-AS1, HSPA2, ENSG00000259010, PLEKHG3, ENSG00000289290, FNTB, ENSG00000259115, PAPLN, AC005280.2, ENSG00000285006, AC005225.2, ZNF410, BBOF1, ENTPD5,
EIF2B2, FLVCR2, ENSG00000258578, AC007375.3, FLRT2-AS1, FLRT2, SPATA7, PTPN21, EFCAB11, ENSG00000259053, DGLUCY, CCDC88C, LGMN, UBR7, GON7, IFI27, GSC, ENSG00000285205, CLMN, LINC02292, C14orf132, LINC02299, AL049833.1, AL049833.2, LINC02325,
RN7SL523P, ENSG00000289049, AL132801.1, ENSG00000279140, LOC124903398, ENSG00000279495, NIPA1, SNRPN, AC090983.1, NSMCE3, FAN1, GREM1, AVEN, KATNBL1, DPH6, DPH6-DT, CSNK1A1P1, ENSG00000288808, LOC105370777, THBS1, DISP2, ENSG00000289148, GCHFR, C15orf62, RHOV,
ENSG00000274798, AC073657.1, TMEM62, TUBGCP4, ZSCAN29, TERB2, GATM, AC025580.3, CCPG1, PIERCE2, LACTB, SNX22, OAZ2, SMASR, ENSG00000259347, CORO2B, ENSG00000245750, MYO9A, SENP8, ENSG00000260173, PKM, ADPGK-AS1, STOML1, STRA6, LOC124900366,
ARID3B, ENSG00000275527, CYP1A1, SCAMP5, PPCDC, PRMT2IP, COMMD4, SNUPN, NRG4, TMEM266, HMG20A, PEAK1, TBC1D2B, SH2D7, ADAMTS7, CTSH, AC015871.4, IL16, STARD5, ENSG00000289704, SEC11A, ISG20, ABHD2, AC013565.3, FANCI,
MIR9-3, MESP2, ARPIN, ARPIN-AP3S2, NOP35P1, AC015660.5, LYSMD4, AC090907.1, SNRPA1-DT, POLR3K, SNRNP25, ARHGDIG, AL023881.1, METTL26, RHBDL1, METRN, ANTKMT, ENSG00000280231, AL031710.2, MAPK8IP3-AS1, SYNGR3, AC005606.2, NPW, AC009065.1, TEDC2-AS1,
PRSS22, AC003965.2, FLYWCH1-AS1, AC004233.3, ZSCAN10, AC108134.2, ZNF263, LINC01569, TMEM114, ATF7IP2, CIITA, LITAF, AC007601.2, MIR365A, BFAR, AF001548.1, ENSG00000279410, XYLT1, SMG1P3, MOSMO, AC092119.3, COG7, LOC124903667, CACNG3, KDM8,
APOBR, AC133550.3, ENSG00000281348, MVP, SMG1P5, ENSG00000280211, SETD1A, AC135048.3, ENSG00000280132, ENSG00000259918, AC026470.2, ENSG00000262950, AC007861.2, HEATR3, ENSG00000259843, ADCY7, BRD7, AC007493.2, NKD1, MT1E, LOC388282, CSNK2A2, CDH8-AS1, AC010542.2, PDP2,
CIAO2B, CES2, FBXL8, ENSG00000265690, MATCAP1, ENSG00000262691, LRRC36, KCTD19, CARMIL2, GFOD2, RNU4-30P, SMPD3, AC099521.3, WWP2, PDXDC2P-NPIPB14P, PDXDC2P, ENSG00000290709, MARVELD3, AC009097.2, AC009097.4, AC099508.1, ENSG00000261717, CHST6, AC025287.2, GAN,
ENSG00000197943, LINC02139, FOXF1, SPATA2L, DEF8, RPH3AL, ENSG00000262294, AC087392.5, AC090617.3, CXCL16, ZMYND15, PLD2, SCIMP, AC087500.2, C1QBP, RNASEK-C17orf49, ENSG00000267532, ACADVL, ENSG00000262302, CLDN7, AC113189.1, FGF11, ENSG00000272884, SOX15, AC129492.2
